Organism: Homo sapiens
Source: Enrichr library IDG Drug Targets 2022
Set type: protein targets of a drug or compound
Resource: https://drugcentral.org/

Genes (28):
- HTR3A (5-hydroxytryptamine receptor 3A)
- HTR3D (5-hydroxytryptamine receptor 3D)
- CHRNB4 (cholinergic receptor nicotinic beta 4 subunit)
- HTR3E (5-hydroxytryptamine receptor 3E)
- CHRNB2 (cholinergic receptor nicotinic beta 2 subunit)
- TRPA1 (transient receptor potential cation channel subfamily A member 1)
- KCND3 (potassium voltage-gated channel subfamily D member 3)
- CHRNA7 (cholinergic receptor nicotinic alpha 7 subunit)
- CHRM1 (cholinergic receptor muscarinic 1)
- CHRNA3 (cholinergic receptor nicotinic alpha 3 subunit)
- CHRNA5 (cholinergic receptor nicotinic alpha 5 subunit)
- CHRM4 (cholinergic receptor muscarinic 4)
- CHRNA1 (cholinergic receptor nicotinic alpha 1 subunit)
- CHRNA2 (cholinergic receptor nicotinic alpha 2 subunit)
- CHRNA6 (cholinergic receptor nicotinic alpha 6 subunit)
- CYP2A6 (cytochrome P450 family 2 subfamily A member 6)
- CHRM2 (cholinergic receptor muscarinic 2)
- CHRNA4 (cholinergic receptor nicotinic alpha 4 subunit)
- CHRNB1 (cholinergic receptor nicotinic beta 1 subunit)
- HTR3C (5-hydroxytryptamine receptor 3C)
- HTR3B (5-hydroxytryptamine receptor 3B)
- CHRM3 (cholinergic receptor muscarinic 3)
- CHRNB3 (cholinergic receptor nicotinic beta 3 subunit)
- CHRNA10 (cholinergic receptor nicotinic alpha 10 subunit)
- CHRND (cholinergic receptor nicotinic delta subunit)
- CHRNG (cholinergic receptor nicotinic gamma subunit)
- CHRM5 (cholinergic receptor muscarinic 5)
- CHRNA9 (cholinergic receptor nicotinic alpha 9 subunit)

Gene set: Nicotine
